Organism: Mus musculus
Source: RegNetwork

Targets (2):
- Nacc1 (nucleus accumbens associated 1, BEN and BTB (POZ) domain containing)
- Pou5f1 (POU domain, class 5, transcription factor 1)

Regulator: Arid3b (AT-rich interaction domain 3B)
